TG(18:2(9Z,12Z)/22:6(4Z,7Z,10Z,13Z,16Z,19Z)/20:4(8Z,11Z,14Z,17Z))
Homo sapiens, Harmonizome dataset HMDB Metabolites of Enzymes

Link: http://www.hmdb.ca/metabolites/HMDB52826
Set type: metabolite
Association: protein-metabolite associations by manual literature curation
Measurement: association by literature curation

Genes (34):
- APOA1 (apolipoprotein A1)
- APOA4 (apolipoprotein A4)
- APOA5 (apolipoprotein A5)
- APOB (apolipoprotein B)
- APOC3 (apolipoprotein C3)
- APOE (apolipoprotein E)
- CD36 (CD36 molecule (CD36 blood group))
- CEL (carboxyl ester lipase)
- CES1 (carboxylesterase 1)
- CETP (cholesteryl ester transfer protein)
- CPT1A (carnitine palmitoyltransferase 1A)
- CPT1B (carnitine palmitoyltransferase 1B)
- CPT2 (carnitine palmitoyltransferase 2)
- DGAT1 (diacylglycerol O-acyltransferase 1)
- DGAT2 (diacylglycerol O-acyltransferase 2)
- LIPA (lipase A, lysosomal acid type)
- LIPC (lipase C, hepatic type)
- LIPE (lipase E, hormone sensitive type)
- LIPF (lipase F, gastric type)
- LIPG (lipase G, endothelial type)
- LPL (lipoprotein lipase)
- MGLL (monoglyceride lipase)
- MOGAT1 (monoacylglycerol O-acyltransferase 1)
- MOGAT2 (monoacylglycerol O-acyltransferase 2)
- MOGAT3 (monoacylglycerol O-acyltransferase 3)
- MTTP (microsomal triglyceride transfer protein)
- P4HB (prolyl 4-hydroxylase subunit beta)
- PLB1 (phospholipase B1)
- PNLIP (pancreatic lipase)
- PNLIPRP1 (pancreatic lipase related protein 1)
- PNLIPRP2 (pancreatic lipase related protein 2 (gene/pseudogene))
- PNPLA3 (patatin like domain 3, 1-acylglycerol-3-phosphate O-acyltransferase)
- PNPLA4 (patatin like domain 4, phospholipase and triacylglycerol lipase)
- SLC27A1 (solute carrier family 27 member 1)
